Organism: Gallus gallus
Source: Gene Ontology annotations
Aspect: biological process
Evidence codes: IEA electronic annotation

Genes annotated directly: involved in, IEA (6):
CNTFR IL6ST IL6R STAT3 IL11RA JAK1

GO term: interleukin-11-mediated signaling pathway
The series of molecular signals initiated by the binding of interleukin-11 to its receptor on the surface of a target cell, and ending with the regulation of a downstream cellular process, e.g. transcription.
Identifier: GO:0038154
Synonyms: IL-11-mediated signaling pathway; interleukin-11-mediated signalling pathway
Parent terms: is a cytokine-mediated signaling pathway
